Relations of Homo sapiens CASP5 in curated interaction databases, through Pathway Commons

CASP5 interacts with ARHGAP44 (IntAct/BioGRID) [PMID 28514442, 33961781]; CASP1 (HPRD) [PMID 12191486]; CASP4 (IntAct/BioGRID) [PMID 28514442, 33961781]; CREB3 (HPRD) [PMID 12853457]; LACRT (IntAct/BioGRID) [PMID 28514442, 33961781]; MAX (HPRD) [PMID 11535131]; NLRP1 (IntAct/HPRD) [PMID 12191486, 17418785]; PPHLN1 (BioGRID) [PMID 12853457]; PYCARD (HPRD) [PMID 12191486].
CASP5 is in a complex with CASP1 (CORUM) [PMID 12191486]; NLRP1 (CORUM) [PMID 12191486]; PYCARD (CORUM) [PMID 12191486].